microRNA set: negative regulation of ATPase-coupled calcium transmembrane transporter activity (GO:1901895)
Species: Mus musculus
Database: miEAA, GO Annotations indirect mature

microRNAs (1):
mmu-miR-3074-2-3p
